Organism: Mus musculus
Source: Gene Ontology annotations
Aspect: biological process
Evidence codes: IEA electronic annotation; IMP mutant phenotype; ISO sequence orthology; ISS sequence or structural similarity; TAS traceable author statement

Genes annotated directly (7):
- Ccl19 (C-C motif chemokine ligand 19): involved in, ISS; ISO
- Ccr7 (C-C motif chemokine receptor 7): involved in, TAS PMID:16621978
- Egln1 (egl-9 family hypoxia-inducible factor 1): involved in, ISS; IEA; ISO
- Fbn1 (fibrillin 1): involved in, IMP (occurs in endothelial cell) PMID:12485443
- Itgav (integrin alpha V): involved in, TAS PMID:21307347
- Scn11a (sodium channel, voltage-gated, type XI, alpha): involved in, IMP PMID:31534133
- Txn1 (thioredoxin 1): involved in, ISO

Further genes annotated to more specific terms (17):
- Aqp1 (aquaporin 1)
- Atp5f1a (ATP synthase F1 subunit alpha)
- Bcar1 (breast cancer anti-estrogen resistance 1)
- Ccna2 (cyclin A2)
- Cflar (CASP8 and FADD-like apoptosis regulator)
- Crk (Crk proto-oncogene, adaptor protein)
- Dpep1 (dipeptidase 1)
- Foxo1 (forkhead box O1)
- Gucy1b1 (guanylate cyclase 1, soluble, beta 1)
- Hnrnpd (heterogeneous nuclear ribonucleoprotein D)
- Kcnc2 (potassium voltage gated channel, Shaw-related subfamily, member 2)
- Mapk8 (mitogen-activated protein kinase 8)
- Mtr (5-methyltetrahydrofolate-homocysteine methyltransferase)
- Ptpn1 (protein tyrosine phosphatase, non-receptor type 1)
- Rasd1 (RAS, dexamethasone-induced 1)
- Thbs1 (thrombospondin 1)
- Traf2 (TNF receptor-associated factor 2)

GO term: response to nitric oxide
Any process that results in a change in state or activity of a cell or an organism (in terms of movement, secretion, enzyme production, gene expression, etc.) as a result of a nitric oxide stimulus.
Identifier: GO:0071731
Parent terms: is a response to nitrogen compound; is a response to oxygen-containing compound
Child terms with annotated genes: cellular response to nitric oxide (17)
